Phenotype: Costochondral pain
Species: Homo sapiens
Database: Human Phenotype Ontology gene annotations
Description: Chest wall pain in the area of the costochondral junctions.
Identifier: HP:0006649
Synonyms: Costochondral junction pain
Parent terms: is a Abnormality of the costochondral junction; is a Pain

Genes with this phenotype in their diseases (1):
- SLC26A1 (solute carrier family 26 member 1): hypersulfaturia (OMIM:620372, 1/1)
